# DECR1

Organism: Homo sapiens
Source: miEAA, NPInter mature

microRNAs (57):
- hsa-miR-124-3p
- hsa-miR-1283
- hsa-miR-129-5p
- hsa-miR-130b-3p
- hsa-miR-136-3p
- hsa-miR-139-3p
- hsa-miR-140-3p
- hsa-miR-145-3p
- hsa-miR-15a-3p
- hsa-miR-15b-3p
- hsa-miR-16-1-3p
- hsa-miR-186-3p
- hsa-miR-192-3p
- hsa-miR-195-3p
- hsa-miR-198
- hsa-miR-199b-5p
- hsa-miR-200b-3p
- hsa-miR-200c-3p
- hsa-miR-22-3p
- hsa-miR-223-3p
- hsa-miR-2355-5p
- hsa-miR-25-3p
- hsa-miR-3136-5p
- hsa-miR-3185
- hsa-miR-335-3p
- hsa-miR-34b-3p
- hsa-miR-34c-3p
- hsa-miR-363-5p
- hsa-miR-367-3p
- hsa-miR-369-3p
- hsa-miR-371a-3p
- hsa-miR-373-3p
- hsa-miR-374a-3p
- hsa-miR-374b-3p
- hsa-miR-377-3p
- hsa-miR-410-3p
- hsa-miR-424-3p
- hsa-miR-4259
- hsa-miR-4263
- hsa-miR-429
- hsa-miR-450a-5p
- hsa-miR-487a-3p
- hsa-miR-497-3p
- hsa-miR-506-3p
- hsa-miR-513c-5p
- hsa-miR-514b-3p
- hsa-miR-520d-3p
- hsa-miR-524-3p
- hsa-miR-593-3p
- hsa-miR-607
- hsa-miR-616-3p
- hsa-miR-885-3p
- hsa-miR-888-3p
- hsa-miR-9-3p
- hsa-miR-92a-1-5p
- hsa-miR-92b-3p
- hsa-miR-943
